Organism: Macaca mulatta
Source: Gene Ontology annotations
Aspect: cellular component
Evidence codes: IEA electronic annotation

Genes annotated directly (1):
- COL24A1: part of, IEA

GO term: collagen type XXIV trimer
A collagen homotrimer of alpha1(XXIV) chains; type XXIV collagen triple helices may participate in regulating type I collagen fibrillogenesis at specific anatomical locations during fetal development.
Identifier: GO:1990323
Parent terms: is a fibrillar collagen trimer
